Disease: salivary gland adenoid cystic carcinoma
Species: Mus musculus
Database: Alliance of Genome Resources disease annotations
Description: A salivary gland carcinoma that is characterized by a distinctive pattern in which abnormal nests or cords of epithelial cells surround and/or infiltrate ducts or glandular structures within the affected organ. These structures are typically filled with a mucous-like material or contain abnormal fibrous membranes.
Identifier: DOID:4866
Synonyms: adenoid cystic cancer
Parent terms: is a salivary gland carcinoma; is a adenoid cystic carcinoma
Evidence codes: IEA electronic annotation

Associated genes (3):
- Mir155 (microRNA 155): marker via orthology, IEA based on MIR155 (Hsa)
- Mtus1 (mitochondrial tumor suppressor 1): marker via orthology, IEA based on MTUS1 (Hsa)
- Uchl1 (ubiquitin carboxy-terminal hydrolase L1): implicated via orthology, IEA based on UCHL1 (Hsa)
